Organism: Candida parapsilosis CDC317
Source: Gene Ontology annotations
Aspect: biological process
Evidence codes: IEA electronic annotation

Genes annotated directly (1):
- HRR25 (serine/threonine protein kinase): acts upstream of or within, IEA

Further genes annotated to more specific terms (1):
- CDC28 (cyclin-dependent serine/threonine-protein kinase)

GO term: regulation of linear element assembly
Any process that modulates the rate, frequency or extent of linear element assembly. Linear element assembly is the cell cycle process in which a proteinaceous scaffold, related to the synaptonemal complex, is assembled in association with S. pombe chromosomes during meiotic prophase.
Identifier: GO:0090006
Parent terms: is a regulation of cellular component biogenesis; is a regulation of cellular component organization; is a regulation of homologous chromosome segregation
Regulates: regulates linear element assembly
Child terms with annotated genes: regulation of linear element maturation (1)
